Organism: Homo sapiens
Source: LncTarD

Negatively regulated targets (1):
- SAP30L (SAP30 like): Prostate cancer, histone modification, cell growth(+); PMID 30599235

Regulator (lncRNA or gene): SAP30L-AS1 (SAP30L and GALNT10 antisense RNA 1)
